# peptide binding

Organism: Sus scrofa
Source: Gene Ontology annotations
Aspect: molecular function
Evidence codes: IBA biological aspect of ancestor; IEA electronic annotation; ISS sequence or structural similarity

Binding to a peptide, an organic compound comprising two or more amino acids linked by peptide bonds.

Genes annotated directly (2):
- NLRP6 (NLR family pyrin domain containing 6): enables, IBA
- TMEM158 (transmembrane protein 158): enables, ISS; IBA

Genes annotated directly: enables, IEA (8):
- ANG (angiogenin)
- FURIN (furin, paired basic amino acid cleaving enzyme)
- GPR37 (G protein-coupled receptor 37)
- GPR37L1 (G protein-coupled receptor 37 like 1)
- NLN (neurolysin)
- NPR3 (natriuretic peptide receptor 3)
- RELA (RELA proto-oncogene, NF-kB subunit)
- RXRA (retinoid X receptor alpha)

Further genes annotated to more specific terms (70):
- AGER (advanced glycosylation end-product specific receptor)
- GSAP (gamma-secretase activating protein)
- NPBWR2 (neuropeptides B and W receptor 2)
- ITM2C (integral membrane protein 2C)
- ITM2B (integral membrane protein 2B)
- APBA2 (amyloid beta precursor protein binding family A member 2)
- TAPBP (TAP binding protein)
- CD74 (CD74 molecule)
- SSTR1 (somatostatin receptor 1)
- ITM2A (integral membrane protein 2A)
- TREM2 (triggering receptor expressed on myeloid cells 2)
- P15980
- PFDN2 (prefoldin subunit 2)
- A0A286ZQU8
- TAP2 (transporter 2, ATP binding cassette subfamily B member)
- I3LSR8
- SCARB1 (scavenger receptor class B member 1)
- OPRM1 (opioid receptor mu 1)
- ITGA2 (integrin subunit alpha 2)
- MSR1 (macrophage scavenger receptor 1)
- DLGAP3 (DLG associated protein 3)
- TLR2 (toll like receptor 2)
- ADRB2 (adrenoceptor beta 2)
- APBB2 (amyloid beta precursor protein binding family B member 2)
- NPBWR1 (neuropeptides B and W receptor 1)
- A0A287B0I9
- GPR149 (G protein-coupled receptor 149)
- A0A8W4FKN7
- PFDN1 (prefoldin subunit 1)
- F1S6S7
- LDLRAD3 (low density lipoprotein receptor class A domain containing 3)
- GPRASP2 (G protein-coupled receptor associated sorting protein 2)
- I3LDG6
- TAP1 (transporter 1, ATP binding cassette subfamily B member)
- GPR171 (G protein-coupled receptor 171)
- DHCR24 (24-dehydrocholesterol reductase)
- SSTR5 (somatostatin receptor 5)
- APBB1 (amyloid beta precursor protein binding family B member 1)
- SSTR3 (somatostatin receptor 3)
- PCSK1N (proprotein convertase subtilisin/kexin type 1 inhibitor)
- APBA3 (amyloid beta precursor protein binding family A member 3)
- MC4R (melanocortin 4 receptor)
- ITGB2 (integrin subunit beta 2)
- P15983
- EPHB2 (EPH receptor B2)
- OPRL1 (opioid related nociceptin receptor 1)
- B2M (beta-2-microglobulin)
- CALCR (calcitonin receptor)
- MC3R (melanocortin 3 receptor)
- LDLRAP1 (low density lipoprotein receptor adaptor protein 1)
- A0A287A084
- I3LI31
- BACE1 (beta-secretase 1)
- TGFB2 (transforming growth factor beta 2)
- F1S6X6
- OPRD1 (opioid receptor delta 1)
- CLU (clusterin)
- P15981
- APBA1 (amyloid beta precursor protein binding family A member 1)
- APOE (apolipoprotein E)
- OPRK1 (opioid receptor kappa 1)
- NMUR2 (neuromedin U receptor 2)
- K7GLN3
- PRNP (prion protein)
- APBB3 (amyloid beta precursor protein binding family B member 3)
- HLA-DOB
- SLA-DQB1 (swine leukocyte antigen complex, class II, DQ beta 1)
- MAML1 (mastermind like transcriptional coactivator 1)
- CMKLR2 (chemerin chemokine-like receptor 2)
- ME3 (malic enzyme 3)

Identifier: GO:0042277
Parent terms: is a binding
Child terms with annotated genes: amyloid-beta binding (34); peptide antigen binding (21); neuropeptide binding (16)
